# TFAP2B

Organism: Homo sapiens
Source: Harmonizome dataset Pathway Commons Protein-Protein Interactions
Set type: interacting protein
Association: protein-protein associations from low-throughput or high-throughput protein-protein interaction data
Measurement: association by data aggregation

transcription factor AP-2 beta (activating enhancer binding protein 2 beta). This gene encodes a member of the AP-2 family of transcription factors. AP-2 proteins form homo- or hetero-dimers with other AP-2 family members and bind specific DNA sequences. They are thought to stimulate cell proliferation and suppress terminal differentiation of specific cell types during embryonic development. Specific AP-2 family members differ in their expression patterns and binding affinity for different promoters. This protein functions as both a transcriptional activator and repressor. Mutations in this gene result in autosomal dominant Char syndrome, suggesting that this gene functions in the differentiation of neural crest cell derivatives. [provided by RefSeq, Jul 2008] (NCBI Entrez Gene Database, 7021)

Genes (15):
MYC, H2AC6, CITED1, UBC, NRF1, CITED4, LZTR1, YEATS4, UBE2I, SYT4, KCTD1, VPS11, SUMO1, SSBP4, CITED2

Link: http://www.ncbi.nlm.nih.gov/gene/7021
